# GATA3 human tf ARCHS4 coexpression

Organism: Homo sapiens
Source: Enrichr library ARCHS4 TFs Coexp
Set type: genes whose expression correlates most with the named gene across public RNA-seq samples
Resource: http://amp.pharm.mssm.edu/archs4

Genes (299):
ABCA12 ABCC11 ABCC5 ABHD11 ACKR3 ADAM15 ADIPOR2 ADRA2C AKT1 AL589743.1 ALDH3B2 ANKRD30A ANKRD52 ANXA9 AP1M2 AP1S1 APH1A APPBP2 ARHGAP8 ARRDC1 ATP8A2P1 BAMBI BCAM BCAS3 BCL9L
BICDL2 BMP7 BRIP1 CA12 CACNA1H CACNG4 CAMSAP3 CANT1 CASKIN2 CBX4 CCDC47 CCDC85C CDC42BPG CDC50B CDH1 CDYL2 CELSR1 CELSR2 CENPB CEP170B CERS2 CLDN3 CLDN4 CLDN9 CLTC
CNOT12 CORO1B CPSF1 CPT1A CRABP2 CRACR2B CREB3L4 CSDE1 CYB561 CYP4F22 CYP4F23P CYP4Z1 DBNDD1 DCLRE1B DCPH1 DDR1 DEGS2 DLG5 DNPEP DOK7 DVL3 EEF1A2 EEF1D EEIG1 EFHD1
EIF4G1 ELMO3 EME2 EMP2 ENSA ENTPD2 EPHB4 EPN3 EPPK1 ERBB3 ERMP1 ESR1 ESRP2 EVPL FASN FIBCD1 FKBP4 FOXA1 FOXI1 G6PD GALNT6 GFRA1 GIGYF1 GJD3 GNB2
GREB1 GRHL2 GRINA GSE1 GTF2I H2AJ HEATR6 HID1 HIPK1 HMG20B HOOK2 HOXC11 HOXC13 HSF4 HSPB1 HSPB8 IDUA IER5L IFITM10 IGSF3 IL20 INHBB INPP4B INPP5J INPPL1
INTS1 IQANK1 IRS1 IRX3 IRX5 JUP KAZALD1 KCNK2 KCTD3 KIF12 KIFC2 KREMEN2 KRT18 KRT19 KRT80 LAMA5 LDOC1 LLGL2 LMX1B LRATD2 LSR LURAP1L LYPD3 MAZ MBTPS1
MCCC2 MED13 MED13L MIR1199 MLPH MREG MSX2 MTA1 MUC1 MYO5C N4BP3 NACC1 NBPF4 NCOA3 NECTIN2 NELFCD NHERF1 NHERF2 NHSL3 NOC2LP1 NPDC1 NPEPL1 NPY1R NRAS NUMA1
OVOL1 P2RX2 P2RY2 PAK2 PAK4 PARD6B PCNX3 PFKL PIAS3 PIEZO1 PILRB PKP3 PLCG1 PLEKHA6 PLEKHF2 PLK2 PLXNA3 PLXNB2 PPDPF PPM1D PPP1R37 PPP1R3D PREX1 PRLR PRMT6
PROM2 PRSS22 PSMD6 PTPA PTX4 RAB1B RAB25 RAD23B RARA RARG RBBP8NL RECQL4 RET RGL2 RHBDF1 RHOD RHPN1 RMND5B RP11-295K3.1 RP11-40A7.2 RP11-5A19.5 RPS6KB1 RTN4RL1 SACK1B SACK1H
SAPCD2 SCRIB SCUBE2 SEC16A SEMA3C SEMA3F SEMA4C SF3B4 SGSM2 SH3GLB2 SIDT1 SLC25A10 SLC27A4 SLC2A4RG SLC38A1 SLC39A6 SLC5A6 SLC9A1 SLC9A2 SMARCD2 SPDEF SPINT1 SPINT2 SPTSSB SREBF1
SSH3 ST14 STARD10 STC2 SULF2 SULT2B1 SYCP2 SYNGR2 SYT12 SYTL2 TACSTD2 TAF1C TATDN2P3 TBC1D9 TBC1D9B TBX2 TC2N TDRD5 TFAP2A TFAP2C TFF1 THEM6 THOC7 TJP3 TMC4
TMEM132A TMEM184A TMEM64 TMPRSS13 TNRC18P1 TPD52L1 TRAF7 TRIM33 TRIM37 TRPS1 TSKU TTC39A ULK1 USP32 VANGL1 VAPB VMP1 VPS37C WWC3 XBP1 ZBTB42 ZNF217 ZNF512B ZNF687
